Organism: Drosophila melanogaster
Source: Gene Ontology annotations
Aspect: biological process
Evidence codes: IBA biological aspect of ancestor; IDA direct assay; IEA electronic annotation; IGI genetic interaction; IMP mutant phenotype; ISS sequence or structural similarity; NAS non-traceable author statement

Genes annotated directly (16):
- Not10 (CCR4-NOT transcription complex subunit 10): involved in, NAS PMID:20504953; IDA PMID:23303381; IBA
- Rga (Regena): involved in, NAS PMID:20504953; IDA PMID:23303381
- Rcd-1 (Required for cell differentiation 1): involved in, NAS PMID:20504953; IDA PMID:23303381; IEA
- AGO1 (Argonaute-1): involved in, IGI with gw PMID:16815998; IMP PMID:16815998; NAS PMID:16815998
- Not1 (Not1): involved in, NAS PMID:20504953; IDA PMID:23303381
- Ire1 (Inositol-requiring enzyme-1): involved in, IMP PMID:16825573
- pcm (pacman): involved in, IDA PMID:29523653
- mir-14 (mir-14 stem loop): involved in, IMP PMID:20858238
- Pop2 (Pop2): involved in, NAS PMID:20504953; IDA PMID:23303381
- Not3 (CCR4-NOT transcription complex subunit 3): involved in, NAS PMID:20504953; IDA PMID:23303381
- twin (twin): involved in, NAS PMID:20504953; IDA PMID:23303381
- Not11 (CCR4-NOT transcription complex subunit 11): involved in, NAS PMID:20504953; IDA PMID:23303381
- Regnase-1 (Regnase 1): involved in, IMP PMID:31195914
- Ge-1 (Ge-1): involved in, IMP PMID:17901217
- gw (gawky): involved in, IMP PMID:16815998; NAS PMID:16815998
- Rai1 (Rat1 Interacting Protein 1): involved in, ISS

Genes annotated directly: involved in, IBA (4):
Tudor-SN, angel, UK114, Dis3l2

Genes annotated directly: involved in, IEA (5):
DCP2, PNPase, Pos, Rcd-1r, tst

Complexes and other annotated entities (2):
- CCR4-NOT mRNA deadenylase complex: involved in, NAS PMID:20504953
- miRNA RISC complex: involved in, NAS PMID:16815998

Further genes annotated to more specific terms (75):
CG17768, CG32533, Dcps, CG6729, Tailor, pelo, SmD3, Lsm10, SmF, Ski6, Rrp6, Rrp42, CG7907, CG3909, Upf3, Cnot4, sqd, Lsm11, Tis11, cuff, Edc3, mkg-p, smg, Rrp46, CG15262,
CG6576, Cbp80, LSm7, CG8777, CstF64, zld, Pof, roq, cup, Csl4, rump, Upf1, Mtr3, PAN3, DCP1, nonC, Smg6, cu, Rat1, nompA, Sym, me31B, CG3857, pix, PAN2,
Upf2, Patr-1, Zcchc7, Cpsf73, Cbp20, Rrp45, mago, SNRPG, Rrp4, Pym, RpLP0-like, Pabp2, Rrp40, LSm1, SmE, SmB, Smg5, Swt1, CG31759, pum, aub, Cpsf100, aqz, armi, Dis3

GO term: mRNA catabolic process
The chemical reactions and pathways resulting in the breakdown of mRNA, messenger RNA, which is responsible for carrying the coded genetic 'message', transcribed from DNA, to sites of protein assembly at the ribosomes.
Identifier: GO:0006402
Synonyms: mRNA breakdown; mRNA catabolism; mRNA degradation
Parent terms: is a RNA catabolic process; is a negative regulation of gene expression; is a mRNA metabolic process
Child terms with annotated genes: nuclear-transcribed mRNA catabolic process (86); mitochondrial mRNA catabolic process (2); maternal mRNA clearance (4); polyuridylation-dependent mRNA catabolic process (2)
